# SLR23

Organism: Homo sapiens
Source: Harmonizome dataset CCLE Cell Line Gene CNV Profiles
Set type: cell line
Association: gene-cell line associations by copy number variation of gene across cell lines
Measurement: copy number variation by microarray

cell line derived from kidney (Cancer Cell Line Encyclopedia)

High copy number (11):
LINC00701, CARINH, IRF1, NBPF22P, ABCC6, LINC02210, ARF2P, CRHR1, MIR511, NOMO3, EPC1

Low copy number (27):
SLC2A9, N4BP2, AGL, LINC01387, MORF4L2-AS1, MORF4L2, XYLT1, LRRC37A4P, RIMBP2, DAOA, DAOA-AS1, CFAP44-AS1, SPICE1, MIR4446, NAA50, USF3, NXPE3, SIDT1, ZDHHC23, CCDC191, CFAP44, ATP6V1A, DHFR2, IMPG2, SENP7,
ST3GAL6-AS1, ST3GAL6
